microRNA set: RAD51
Species: Homo sapiens
Database: miEAA, TransmiR Transcription factors precursor

microRNAs (2):
hsa-mir-10396a hsa-mir-3648-2
